microRNA set: BLOC-2 complex (GO:0031084)
Species: Homo sapiens
Database: miEAA, GO Annotations indirect mature

microRNAs (16):
hsa-miR-154-3p, hsa-miR-21-5p, hsa-miR-3689a-5p, hsa-miR-3689b-5p, hsa-miR-3689e, hsa-miR-3689f, hsa-miR-410-3p, hsa-miR-487a-3p, hsa-miR-5011-5p, hsa-miR-511-3p, hsa-miR-574-5p, hsa-miR-636, hsa-miR-6818-5p, hsa-miR-6867-5p, hsa-miR-7-5p, hsa-miR-92b-3p
